Phenotype: stable shortened telomeres during vegetative growth
Species: Schizosaccharomyces pombe
Database: PomBase single-locus phenotype annotations
Description: A physical cellular phenotype observed in the vegetative growth phase of the life cycle in which cells form telomeres that are shorter than normal, and that remain at a consistent length over successive generations.
Identifier: FYPO:0003106
Synonyms: stable decreased telomere length during vegetative growth; stably shortened telomeres during vegetative growth
Parent terms: is a shortened telomeres during vegetative growth

Genes whose perturbation gives this phenotype (6):
- pku70 (Ku domain protein Pku70): pku70delta (deletion, gel electrophoresis) PMID:11029034
- ssb1 (DNA replication factor A subunit Ssb1): rad11-D223Y (amino_acid_mutation, Not assayed or wild type, gel electrophoresis) PMID:26041456
- ter1 (ncRNA): ter1-STEloop (nucleotide_mutation, Overexpression, gel electrophoresis) PMID:26305931
- pof8 (LARP7 family RNA-binding protein Pof8/Lar7): pof8-R343A (amino_acid_mutation, Not assayed or wild type, gel electrophoresis) PMID:29422503; pof8-[delta390-402] (partial_amino_acid_deletion, Not assayed or wild type, gel electrophoresis) PMID:29422503; pof8-Y330A (amino_acid_mutation, Not assayed or wild type, gel electrophoresis) PMID:29422503; 4 more
- tpz1 (telomere-protecting protein): tpz1-T73A (amino_acid_mutation, Not assayed or wild type, gel electrophoresis) PMID:27253066; tpz1-L449A (amino_acid_mutation, Not assayed or wild type, gel electrophoresis) PMID:25330395; tpz1-R76E (amino_acid_mutation, Not assayed or wild type, gel electrophoresis) PMID:27253066; 3 more
- ccq1 (shelterin complex HEAT repeat subunit Ccq1): ccq1-F157A,K174E (amino_acid_mutation, Not assayed or wild type, gel electrophoresis) PMID:26365187; ccq1-L151R (amino_acid_mutation, Not assayed or wild type, gel electrophoresis) PMID:26365187; ccq1-F178R (amino_acid_mutation, Not assayed or wild type, gel electrophoresis) PMID:26365187; 2 more
